Factor: MIER3 (MIER family member 3)
Species: Homo sapiens
Database: ChIP-Atlas target genes
Method: ChIP-seq peaks within 1 kb of the transcription start site, averaged over public experiments; at most 1,000 genes are listed

Genes ranked by mean peak score (1000):
NPAS4 MTRNR2L2 IQSEC3 XKR7 MTRNR2L8 HTR5A RAB37 GLRA1 CELSR3 L1CAM CPLX2 IRF9 BARHL1 LRRC59 PRMT5 KANSL3 SLC45A4 STMN3 STX16 STAT3 INTS12 GSTCD CHGB NUF2 TRIP4
SLC39A3 CDK5RAP1 NRL LHFPL5 IPO4 MED23 GTF3C3 NME1-NME2 NME1 RPS7 WDR36 HPCA WASHC2C SNAP25 DCAF11 CSTF1 AURKA CWC25 MRPS31 DCP1A UCKL1 NDUFAF5 ESF1 RAB5IF VTA1
NMBR NDUFS3 KBTBD4 NOL7 WDR74 CYB5R4 EPHA10 RABGGTA ABCC6 SF3A3 RTF2 SNRPB HES3 MAPK8IP2 MRPL44 MRPS23 LDAH DPY19L4 COPS7B CCDC88A NTSR2 OPA1 FRA10AC1 LRRC37A3 FITM2
MRPS18C HELQ CDIP1 ZNF212 STX18 POLR2J3 G6PC3 AAR2 DUS2 DDX28 SLC44A1 USPL1 HMGB1 DHX8 IFT38 PLEKHM3 VNN3P AARS2 POLR3E MTIF2 FASTKD1 GRM1 PSMF1 NEURL2 CTSA
IL15RA MDP1 ABT1 TACO1 TSPAN10 NPLOC4 SNX17 EIF2B4 LOC110384692 DDX1 C4B_2 C4B C4A SEC14L1 CCNL1 NUP153 MTERF1 DSTYK RPL37 MFF INTS5 CLEC16A SSBP1 RBM45 VPS33A
UNC80 LONP2 ABCC11 TMEM208 FBXL9P NUP107 DRG2 SNRPB2 NDUFAF1 MTF2 METTL9 NHLRC1 MRPL39 FAM227B DTWD1 KDM1A CCDC59 TTI2 RPL38 RPL27 NRSN1 PTPRN ACTR3 CCNC NOL11
BAIAP2 PSMD3 C19orf53 RANBP2 LEMD2 TMEM101 RGPD2 RGPD1 RWDD1 CCAR2 CCDC174 C2 UGGT1 TXNIP THUMPD1 SSNA1 MNAT1 ANAPC2 SRRM3 ERLEC1 ASB3 TBL3 SF3B6 FAM228B UCHL5
RO60 ATP5MC2 GDAP1L1 TMEM170A TANK BUB1B ZNF721 TSFM PIGG GOT2 SECISBP2L SLC30A6 GINS1 LSG1 TMEM242 NAT8 CSTPP1 SST SH2B1 TBC1D19 E2F6 DDX19A MRPL53 CCDC92B MIA2
COMMD1 CCT4 WTAP SOD2 TMEM186 PTPN4 PMM2 NCOA3 DNAJC19 ZNF165 PEX3 MCOLN1 ADAT2 NDUFA12 MDC1 SNRPC POLR2C COX16 PARL DHRS4 TEFM GTF2H3 EIF2B1 HEATR5A GTF2H2C
RMND1 DCPH1 PIKFYVE SCFD1 HEXA DCAF10 TRIM74 MOB4 MMP24 ARSB ARL6IP1 SMG8 R3HCC1 IDH3B DTD2 DBI C2orf76 SURF6 SCAMP5 WDR11 TRMT61B PRDX1 MRPL40 HIRA TOMM5
PPP4R3B NPPB WFDC3 DNTTIP1 AP3S2 UBOX5 HIBCH FASTKD5 RPL31 TIGD1 MRPL19 EIF4E2 PRPF6 USP36 NUDT13 TRMT6 PDE1C MCM8 EPRS1 SCAF11 TMEM230 CEP120 CCR7 FGA C17orf75
SNAP47 KDM3A JMJD4 EPB41L4B DHDDS CRLS1 GMCL1 WDR48 SCN11A SDHAF3 PRICKLE4 NFE2L2 HPCAL1 FRS3 SIRT4 RPS6 ANKS4B GTF2H2 ZNG1B SRP54 NOC4L DDX51 EIF2B3 SLMAP NUP54
KATNA1 FAN1 TATDN3 NSL1 COPS8 ZNG1A ZNF337 MBIP EDEM2 C10orf88 USP48 TRIM46 KRTCAP2 SPNS1 RPS20 PIGL KIF15 KIAA1143 HAL YARS1 S100PBP TAB1 SLC33A1 GOSR1 EIF3G
VWC2L ZNFX1 SRP68 SLC24A1 PET117 KAT14 INTS14 NLRC4 MITD1 ZSCAN25 YWHAB RPTOR PPARD RPS15 ETV4 CDC16 AHCY OXA1L VPS25 VGF KBTBD7 C6orf89 POLDIP3 FUT5 CAMLG
UBA52 TSSC4 TINF2 RPS21 RPL37A CCDC86 C12orf43 SPOP HMGN4 SLC7A6OS PRMT7 GALK2 COPS2 MEIS1 ALG1 USP31 XRN2 EIF4A3 RBSN PKN2 INO80B ANK1 SLC25A21 DUS1L CBS
RPL5 MYH7B GSS MAGOHB CHD8 PPIP5K2 MRPL45 GIN1 FAM149B1 ECD TOR1A THOC1 RNF213 KIF16B SLX1B SLX1A SCNM1 NR1H3 LYSMD1 EIF3CL EIF3C BOLA2B BOLA2-SMG1P6 BOLA2 ACP2
NAT10 PCBP2 SACK1D HEXIM1 FOXN2 CRB1 CDC73 ZNF23 TRIB1 TMTC3 MRPL10 LRRC46 H4C15 H4C14 GTF2H2C_2 CEP290 ZNF169 EAPP CA5A NDUFB7 TSN AQR ZNF268 TRMT44 ACOX3
PPM1H NDUFS4 RPL10A PALB2 DCTN5 C2CD5 STAU1 IARS1 H4C12 ESCO1 PSMA6 ZNF3 STOML2 OSBPL8 NDUFS7 COX7A2 NGDN ABHD16A WASHC2A TNFRSF21 NDUFAB1 H4C2 EIF2S2 ZNF843 PPIG
ASB6 RBM28 GSTA4 DDX41 MTOR LOC101928764 KIFC1 CDIPT PSMC4 UBFD1 TFEB EARS2 RETSAT ZNF554 ZNF37A RINT1 OGDHL DDX18 STAT1 GORASP2 CX3CL1 SVOP HINT3 HEATR1 FRG1
F2 DAGLB TM9SF1 BPTF SRFBP1 GID8 DIDO1 PIK3R3 FASTKD4 HEMK2 BNIP1 EXD2 TRAK2 STRADB MRPL58 CXXC1 TMA16 PMPCB CHMP4A CATSPERG AGMAT TBL1X NCOA5 CDK4 ERLIN2
EIF4A1 EFTUD2 DNAAF19 ZSWIM7 TTC19 SPHK2 RPL18 RNASEH1 ARL14EP CCDC144A ASXL1 SULT1A4 SULT1A3 PPP6C MANBAL EXOSC9 TUT1 H4C3 FASTKD2 RSU1 RAB5C LAMTOR5 XTBD1 TXNDC9 SCAND1
RALGAPA2 EIF5B PYURF PIGY MRPL12 HERC3 PLS1 HIRIP3 TMEM248 RARS1 ALG10B UTP25 RPS13 PHF1 SRSF5 RRP15 GFM1 ZNF593 ZBTB45 TRIAP1 EXOC2 EIF2B5 DDX42 CCDC47 C1orf232
BET1 RALGAPB MRPL3 MRPL24 TVP23B KDM8 MARCHF7 ITPR1 USP32 PDHB MRPL55 CLK1 CHRNB2 HECTD1 WDR4 SF3B5 SF3B4 SEC23A RBM17 CHGA TTLL4 SOS1 PRKCSH ODAD3 AATF
TAF3 NXF1 COMMD9 ZNF292 DYNLT2 ST3GAL2 PRKN PACRG KNL1 ERMARD TM4SF5 TMEM181 TAMM41 ZC3H15 UQCC1 RPS3A POC1A NOP14 GRK4 DHX40 BIRC5 SDR39U1 CHMP7 ADRM1 UBAP2L
TRPC4AP DMAC1 CNEP1R1 LTAP1 UQCC4 AURKAIP1 SCFD2 RPS15A NGEF OSBPL6 SCAP PPCDC GJA10 RTEL1 LONP1 CATSPERD RBM12 PKP4 PGBD5 KLHL20 KCTD5 CTNNBL1 CPNE1 ZNF286A TUBGCP6
TOMM6 NABP1 ARID2 TCIRG1 NUS1 MMADHC CYBA ZNF350 TMEM222 SEC62 PIGBOS1 PIGB CCDC107 KBTBD6 DMAP1 DCAF8 RPS6KB2 ANP32E CRBN CASP8 ATP6V1C1 SAR1B NOP9 DHRS1 TRUB1
TPM3 TMEM127 SERINC1 POLG PKLR PKIB LAMP1 CIAO1 SYS1 SPAG16 SLC25A10 SELENOP RPL29 RBBP9 PDRG1 PABPN1 MRPS10 MRPL38 TRDMT1 SLC35F5 KLHL12 HPS5 GTF2H1 ZNF862 ZGPAT
TTC1 RBBP5 PGRMC2 NUFIP2 CCNT2 ARFRP1 ZC3H10 VAC14 TOB2 NFKBIA NEU4 MRPS16 WDR43 VMP1 PTRH2 NCBP2AS2 NCBP2 DPY19L3 ARL8B MMUT LRRC57 HBS1L HAUS2 FBXO46 CENPQ
ZNF26 IFT56 SLC25A36 DNAJC6 DHRS13 TUFM TRIM52 TBP PSMB1 ERCC5 PRPF4 CDC26 VIRMA TOX4 RAB2B HP SLC26A1 PCNA NR1H2 GPRC5B ETFDH CDS2 C4orf46 PHF12 NKIRAS2
MRPS15 LUC7L LRP10 HPR TRMO RRM1 RANBP3 POLD3 ATP6V0D1 SPRYD7 ATP7B ALG11 THOC5 RPP14 HTD2 CAPNS1 RNF166 PRRG2 PDIA5 NOSIP CTU2 ACSL6 ABCA3 SCRT2 RIF1
NSUN5 MDN1 GPR6 COX18 AP3B2 AGGF1 TTC5 PIP4P1 KIF3B TIGD6 SCGN HMGXB3 ATG9A ANKZF1 SNRPE RPL9 RAD54L2 POLR1H LIAS H4C11 C8orf33 RNF43 PARP2 CUL9 YAE1
CEP350 ZCCHC4 TIMM13 PPP2CB MIPOL1 HBQ1 EDC4 TAF5 PDE4C FCF1 ECH1 AREL1 VPS52 TMED2 RPS18 MRPL21 IGHMBP2 ANKRD1 AFTPH WDR33 SREK1IP1 DUSP11 DNAJC16 CWC27 CIDEC
CCNT1 ALKBH3 MRPS17 MARCHF8 TNRC6B NOB1 MST1 TMEM161B TDP2 FAM177A1 ANAPC5 ACOT13 GINS3 DHRS2 COPS4 ATXN1L ANGPTL8 ALG10 PYGB POLR1F NOMO2 KIZ BMS1 AJUBA ZSCAN22
PSMB6 MARCHF4 YTHDC1 UTP15 TNFRSF10D ANKRA2 ITFG2 AIP TTI1 SLC12A5 SCRT1 RPRD1B ORC4 MBD5 COPS7A TSSK6 SYMPK STMP1 NDUFA13 MRPL17 LOC388282 FOXA3 CHRM4 TTC32 SUMO1
SHLD1 CCDC150 ARNT WDFY1 VCPKMT SLC7A6 WDR45B RUVBL1 EEFSEC COASY CMTR1 RAB7A PPP1R3D LARS2 FLRT3 FAM217B ANKRD36 UTP6 TSC2 RFFL NUP42 NTHL1 LOC112694756 ZSCAN32 ZNF174
PTPRS PSMD9 HPD ATXN2L ZNF84 ZFP1 PCYT2 DDX27 CAAP1 USP30 SMPD3 SLC35B4 POFUT3 E2F4 CCDC83 ZKSCAN8 MRPL16 G2E3 FOXJ3 FBXO38 BLOC1S1 UNC50 RPL34 IKZF3 CRNKL1
COA5 CFAP61 ZNF461 SLC25A19 RPS19 RPL26L1 PRADC1 POLR3B GMPPA CCT7 AP3B1 ANAPC10 ACY1 ABCE1 ZNF184 ZNF140 ULK4 TRA2B PCK2 MED20 GBA1 BYSL TRIM37 TF OST4
NMNAT1 LZIC INTS4 DRAP1 DNAJC25-GNG10 DNAJC25 DCLRE1B C11orf68 AP4B1 ANGEL1 WDR53 UTP3 TVP23C RUSF1 MTMR9 LIN54 FBXO45 FAM133B F7 ZNG1E ZNG1C ADGRG3 PPIL4 EMC4 UBR4
INVS ERP44 BUD13 ZNF2 TRIM44 RAD23A PPT2 PAFAH2 LARS1 GOPC CUEDC1 VPS29 UBXN4 SMARCD2 RAD9B LMO7 KDM2A EIF2D EID2B CYCS P4HA1 NUTM1 NOP10 FBXO33 CUEDC2
ZNG1F TBC1D15 MED15 TSEN15 PPP6R1 PCNX4 IFNGR1 CLVS1 WDHD1 SOCS4 SLC60A2 DHX16 CNOT1 BFAR ARPC1A SNRPF SCO1 RLF NRSN2 NFX1 GABPA ATP5PF ADPRM SRSF11 RRN3
